# Transport

Organism: Homo sapiens
Source: Human Protein Atlas

Genes (68):
ABCB6, ADAMTS9, AFM, ALB, AMN, BAG6, C2orf69, CACNA2D1, CBLIF, CD63, CETP, CLCA1, CLCA2, CLCA4, DMBT1, ENOX1, ENOX2, ERO1A, ERO1B, FABP5, FABP6, FXYD3, GC, GPIHBP1, HNRNPA2B1,
HPX, KCNIP3, LBP, LCN1, LCN10, LCN12, LCN2, LCN8, LPA, LTF, MAGT1, MCFD2, MELTF, MTTP, NAXE, NPC2, OBP2A, OBP2B, PDCD6IP, PKD2, PKDCC, PLTP, PTGDS, RBP3, RBP4,
RCN3, S100A13, SCN1B, SERPINA5, SERPINA6, SERPINA7, SHBG, SIL1, SLC60A2, SLC8A1, STX1A, TCN1, TCN2, TF, TMED4, TMX1, TXN, ZG16
